Organism: Rattus norvegicus
Source: PathWhiz, Enrichment Map gene sets
Note: members projected from human orthologs

Genes (12):
- Amd1 (adenosylmethionine decarboxylase 1)
- Bhmt (betaine-homocysteine S-methyltransferase)
- Cbs (cystathionine beta synthase)
- Chdh (choline dehydrogenase)
- Cth (cystathionine gamma-lyase)
- Dnmt1 (DNA methyltransferase 1)
- Mat2a (methionine adenosyltransferase 2A)
- Msrb2 (methionine sulfoxide reductase B2)
- Msrb3 (methionine sulfoxide reductase B3)
- Mthfr (methylenetetrahydrofolate reductase)
- Shmt1 (serine hydroxymethyltransferase 1)
- Srm (spermidine synthase)

Pathway: S-Adenosylhomocysteine (SAH) Hydrolase Deficiency
Identifier: PW000102
